Relations of Homo sapiens DHDDS in MSigDB transcription factor motif sets, through Pathway Commons

DHDDS has its expression controlled by MAFG; NFE2L1; XBP1.